# Leukocyte, Brain

Organism: Mus musculus
Source: CellMarker 2.0
Tissue: Brain
Condition: normal

Marker genes (1):
- Ptprc (protein tyrosine phosphatase receptor type C): experiment (PMID 35061297)

Cell Ontology: CL:0000738
Papers: Induction of immunological tolerance to myelinogenic glial-restricted progenitor allografts. Brain : a journal of neurology 2019 (PMID 31529023) | Astrocyte immunosenescence and deficits in interleukin 10 signaling in the aged brain disrupt the regulation of microglia following innate immune activation. Glia 2022 (PMID 35061297)
